Organism: Homo sapiens
Source: miEAA, miRTarBase mature

microRNAs (8):
hsa-miR-107 hsa-miR-186-5p hsa-miR-766-3p hsa-miR-93-5p hsa-miR-92a-3p hsa-miR-320a-3p hsa-miR-652-3p hsa-miR-324-5p

microRNA set: RPL27
